microRNA set: AHR
Species: Homo sapiens
Database: miEAA, TransmiR Transcription factors precursor

microRNAs (122):
- hsa-let-7e
- hsa-mir-10396a
- hsa-mir-106b
- hsa-mir-107
- hsa-mir-1203
- hsa-mir-12118
- hsa-mir-12122
- hsa-mir-12136
- hsa-mir-1251
- hsa-mir-125a
- hsa-mir-1284
- hsa-mir-1294
- hsa-mir-1302-4
- hsa-mir-132
- hsa-mir-141
- hsa-mir-1469
- hsa-mir-181a-1
- hsa-mir-181b-1
- hsa-mir-1910
- hsa-mir-200c
- hsa-mir-21
- hsa-mir-211
- hsa-mir-212
- hsa-mir-25
- hsa-mir-28
- hsa-mir-3121
- hsa-mir-3128
- hsa-mir-3150b
- hsa-mir-3198-2
- hsa-mir-320b-1
- hsa-mir-326
- hsa-mir-3648-2
- hsa-mir-3651
- hsa-mir-3657
- hsa-mir-3912
- hsa-mir-3935
- hsa-mir-3936
- hsa-mir-3972
- hsa-mir-4251
- hsa-mir-4292
- hsa-mir-4296
- hsa-mir-4312
- hsa-mir-4325
- hsa-mir-4328
- hsa-mir-4435-1
- hsa-mir-4435-2
- hsa-mir-4450
- hsa-mir-4472-2
- hsa-mir-4485
- hsa-mir-4505
- hsa-mir-4506
- hsa-mir-4516
- hsa-mir-4644
- hsa-mir-4648
- hsa-mir-4653
- hsa-mir-4654
- hsa-mir-4668
- hsa-mir-4669
- hsa-mir-4675
- hsa-mir-4714
- hsa-mir-4729
- hsa-mir-4756
- hsa-mir-4790
- hsa-mir-4799
- hsa-mir-5004
- hsa-mir-5008
- hsa-mir-5009
- hsa-mir-5087
- hsa-mir-5093
- hsa-mir-5094
- hsa-mir-548aa-2
- hsa-mir-548ap
- hsa-mir-548e
- hsa-mir-548l
- hsa-mir-548s
- hsa-mir-548z
- hsa-mir-550a-1
- hsa-mir-550a-2
- hsa-mir-550b-1
- hsa-mir-550b-2
- hsa-mir-554
- hsa-mir-5584
- hsa-mir-561
- hsa-mir-5692b
- hsa-mir-5694
- hsa-mir-5703
- hsa-mir-5705
- hsa-mir-571
- hsa-mir-587
- hsa-mir-6070
- hsa-mir-6075
- hsa-mir-6077
- hsa-mir-612
- hsa-mir-649
- hsa-mir-6513
- hsa-mir-661
- hsa-mir-6728
- hsa-mir-6730
- hsa-mir-675
- hsa-mir-6761
- hsa-mir-6762
- hsa-mir-6775
- hsa-mir-6785
- hsa-mir-6809
- hsa-mir-6811
- hsa-mir-6814
- hsa-mir-6815
- hsa-mir-6825
- hsa-mir-6852
- hsa-mir-6860
- hsa-mir-6884
- hsa-mir-6887
- hsa-mir-759
- hsa-mir-769
- hsa-mir-7705
- hsa-mir-7973-2
- hsa-mir-7976
- hsa-mir-8063
- hsa-mir-8085
- hsa-mir-93
- hsa-mir-9898
- hsa-mir-99b
